microRNA set: protein targeting to ER (GO:0045047)
Species: Mus musculus
Database: miEAA, GO Annotations indirect mature

microRNAs (23):
mmu-miR-15a-5p mmu-miR-26a-5p mmu-miR-149-5p mmu-miR-24-3p mmu-miR-466f mmu-miR-466d-5p mmu-miR-882 mmu-miR-466l-5p mmu-miR-340-5p mmu-miR-741-3p mmu-miR-467f mmu-miR-681 mmu-miR-466i-5p mmu-miR-34b-5p mmu-miR-377-3p mmu-miR-466k mmu-miR-696 mmu-miR-466f-3p mmu-miR-7b-5p mmu-miR-425-5p mmu-miR-3473a mmu-miR-301b-3p mmu-miR-185-5p
